ZNF277 (zinc finger protein 277)
Homo sapiens, ChEA3 tissue library, prostate

Content: genes co-expressed with the factor in samples of this tissue

Co-expressed genes (300):
SMG1P7, STAG3, ATXN3, NPIPB4, AC009060.1, SPDYE15, ACOT11, MLYCD, RP11-437B10.1, CARINH, AC017081.1, AC017081.3, SPATA31G1, WTIP, TVP23C, CFLAR, AKR1B15, ZNF562, CCDC125, SMAD2, AP000347.2, CYB5R4, SHPRH, RP11-9J18.1, REV3L,
TSSC2, CNKSR3, AL023806.1, RP11-10O17.1, DMD, RP11-124L9.2, DIP2C-AS1, PCSK7, HELB, LINC02898, ALG11, AL136097.1, AC073333.1, POLR2J3, ZNF814, ERVW-1, AF111168.1, MYORG, SLC22A5, KYNU, RP11-188C12.2, GADL1, ENOSF1, AMN1, ANKLE1,
RRBP1, ARID1B, SLC27A5, KLRD1, STK33, RGPD8, CSPG4P12, RP11-1023L17.1, FGF13, ZNF587B, SMG6, UBAP1L, RORA, GTF2IRD2, ALPK1, AC109486.1, RP11-455G16.1, RP11-347C12.1, ANKRD44, C4BPB, FAM241A, NEDD4, ZNF445, PDE6A, TMEM212,
OLA1P3, SYT2, SLC25A27, ZNF875, ZNF519, UNC80, PLEKHA5, RP11-631M6.3, SECISBP2, ZNF483, C12orf76, BEST1, ZNF670-ZNF695, INO80C, C2CD3, PIGL, TCF7, GOLGA2P5, ECHDC2, NIBAN3, PAPPA, N4BP2L2, HSPD1P11, NME9, ABCA9,
ZNF891, CC2D2A, ANKRD36, DPY19L2P2, AOPEP, ZNF333, PPP2R2B, TEX9, MPDZ, ZNF470, GSG1, HLA-L, MBD5, SPDYE10, ARL17B, PBX1, AC008072.1, CATSPER2, ZNF571, NOPCHAP1, APOL4, CFAP70, ARMCX4, WDR27, REL,
HYPK, ACSM2A, SLC14A2, RBM47, MIDEAS, GSDMB, SYNE1, CLN5, RP11-308D16.2, KIR3DX1, RASGEF1B, AC004813.1, ZNF440, LRRK1, CAPS2, B4GALNT2, AC006116.20, SMG1, CHD2, CA5B, ZSCAN30, LRRTM2, ZNF493, MAGI2, KCNJ5,
KALRN, NOTCH2NLA, COA1, STARD9, ZNF354B, ATXN1, FARP1, ARL10, C8orf34, RPAP2, AC010240.2, BAZ2B, KLF8, TSHZ2, NRIP2, SMG1P1, SPDYA, ATP9B, AC079753.4, ZNF417, CACNB2, AGO3, ARIH1, PHYKPL, MACROD2,
ZNF586, GALR1, RP11-1264N5.1, ZNF841, CACNB4, METTL21A, PRSS48, ZNF200, CRYBB2P1, CEP43, OGG1, CHST12, LRRC37A3, AASS, NHSL2, SPACA6, MORC4, SLC2A3, TNRC6B, MPV17L, ZNF331, PPP1R12B, MDM4, AHI1, TMEM45A,
TRIM56, RP11-315D13.1, FRMD4A, NUTM2G, EXOSC6, AC092881.1, POLR2J2, SYTL4, HERC2P8, HERC2P5, FRK, RP11-274B21.1, MIPOL1, ITK, CDKL5, BLOC1S6, ORC4, ZBTB20, SPATA6L, WDPCP, RP11-307A17.2, FSIP2, ZMAT1, MED9, PARP11,
ASPG, EHBP1L1, CDH8, PLA2R1, HTRA4, PHLDB1, GK5, SLC35E3, TACC2, RGPD5, ZNF33A, SYNPO2, RILPL2, POU5F2, KCNE4, TCAF2, BCAS3, NDEL1, HLA-DQA1, NKTR, TPCN2, AC026248.1, HOOK3, TAC4, ODF2L,
VMP1, BNC2, PREX2, GPRASP1, KATNAL2, MKRN5P, CFAP44, GLIPR1L2, PIEZO2, ZNF793, CFAP54, ZFP14, MACF1, CYB5R5, LTO1, ACSF3, CCDC122, TPH2, TET2, GYG2P1, PEAK1, ADCY2, SPDYE2, FBXL2, CEP112,
PTCHD1, MCFD2, LRCH3, ABCA6, KLHL6, ZNF667, SHC4, SULT1B1, AC010970.2, DET1, TTC7B, SLC22A20P, ATXN7, RPGR, AP4S1, RABGAP1L, PRR34, SMG1P3, FAM227A, SLFN12L, C4orf36, TCTN1, ZNF274, OPHN1, POC1B
